Organism: Homo sapiens
Source: DGIdb

Targets (4):
- LRRK2 (leucine rich repeat kinase 2): inhibitor; GuideToPharmacology
- MAP3K14 (mitogen-activated protein kinase kinase kinase 14): inhibitor; GuideToPharmacology
- MAP4K5 (mitogen-activated protein kinase kinase kinase kinase 5): inhibitor; GuideToPharmacology
- PRKD1 (protein kinase D1): inhibitor; GuideToPharmacology

Compound: NIK SMI1
